# polyamine metabolic process

Organism: Rattus norvegicus
Source: Gene Ontology annotations
Aspect: biological process
Evidence codes: IDA direct assay; IEA electronic annotation

The chemical reactions and pathways involving polyamines, any organic compound containing two or more amino groups.

Genes annotated directly (3):
- Amd1 (adenosylmethionine decarboxylase 1): involved in, IDA PMID:10430362
- Sat1 (spermidine/spermine N1-acetyl transferase 1): involved in, IDA PMID:11172929; IEA
- Odc1 (ornithine decarboxylase 1): involved in, IDA PMID:10430362

Genes annotated directly: involved in, IEA (5):
Sat2, Satl1, Sms, Smsl1, Srm

Further genes annotated to more specific terms (11):
Aoc1, Azin1, Azin2, Dhps, Doxl1, Doxl2, Ldc1, LOC120101528, Paox, Smox, Svs1

Identifier: GO:0006595
Synonyms: polyamine metabolism
Parent terms: is a biogenic amine metabolic process
Child terms with annotated genes: polyamine biosynthetic process (11); polyamine catabolic process (4); spermine metabolic process (7); spermidine metabolic process (5); putrescine metabolic process (9); nor-spermidine metabolic process (1)
